Organism: Homo sapiens
Source: Probes & Drugs

Targets (4):
- TMEM97 (transmembrane protein 97): biochemical pActivity 7.68
- SIGMAR1 (sigma receptor chaperone 1): biochemical pActivity 7.8
- OPRM1 (opioid receptor mu 1): biochemical pActivity 5.56
- OPRK1 (opioid receptor kappa 1): biochemical pActivity 5.45

Compound: PD242956
